UBE2Q2P2 (Homo sapiens): relations recorded in curated interaction databases

UBE2Q2P2 interacts with TRIM25 (BioGRID) [PMID 29117863].